Organism: Mus musculus
Source: miEAA, miRWalk GO mature

microRNAs (7):
mmu-miR-150-5p, mmu-miR-17-5p, mmu-miR-27a-3p, mmu-miR-340-5p, mmu-miR-425-5p, mmu-miR-7b-5p, mmu-miR-9-5p

microRNA set: GO0048714 positive regulation of oligodendrocyte differentiation
